# autosomal recessive spinocerebellar ataxia 19

Organism: Rattus norvegicus
Source: Alliance of Genome Resources disease annotations
Evidence codes: IEA electronic annotation

An autosomal recessive cerebellar ataxia that is characterized by postnatal onset of severe progressive sensorineural hearing loss and progressive cerebellar ataxia and that has material basis in homozygous mutation in the SLC9A1 gene on chromosome 1p36.

Associated genes (1):
- Slc9a1 (solute carrier family 9 member A1): implicated via orthology, IEA based on SLC9A1 (Hsa)

Identifier: DOID:0080065
Synonyms: Lichtenstein-Knorr syndrome; LIKNS; SCAR19
Parent terms: is a autosomal recessive cerebellar ataxia; is a sensorineural hearing loss; is a primary cerebellar degeneration
